BACH2 (BACH transcriptional regulator 2)
Homo sapiens, ChEA3 tissue library, urinary

Content: genes co-expressed with the factor in samples of this tissue

Co-expressed genes (300):
CXorf65, TRBV25-1, TRBV7-9, TRBV5-1, RP11-34E5.4, TRGV10, OGFOD1P1, IGHV3-29, TRAJ20, RP11-417N10.5, TRAV22, ADGRE3, RP3-522P13.2, RP4-742C19.12, HNRNPA1P29, ALG3P1, TRGV7, LGALS12, GS1-69O6.1, LL22NC03-48A11.14, RP11-603B13.1, RP11-558F24.2, PGBD4P1, NPBWR2, TRAJ36,
RPL5P31, RP1-281H8.3, TRBV6-3, OR5A1, RP11-700E23.3, MTCO3P8, RP11-413E1.2, PYHIN5P, TRBVB, TRAV20, GLUD1P4, RP11-465I4.3, IGHV6-1, OR5AR1, PGAM4P1, RPS2P24, OR5B12, TRAJ50, OR52P2P, RP11-397E7.1, RP5-1174J21.2, TRAJ49, RP11-44K6.5, TRAV24, CACNG1,
ADGRG3, TRBV6-2, PRSS33, TRAV35, RP4-612B18.3, CD5, CCR3, RP11-388E23.4, RP11-548N1.1, OR2G3, RP3-425C14.6, RP11-155N3.4, TRBV6-1, MMP8, MCEMP1, IKZF1, RP11-627K11.3, RP11-572F4.1, MTCO3P24, AC079199.2, RPL38P1, RP11-481K16.2, OR4A8, RPS16P5, MTND4LP11,
AC019206.1, RP11-3K24.3, TRGV5P, RP11-132E11.4, OR5BB1P, RP11-56H16.1, OR52P1, RP4-738P11.4, STARP1, RP11-247I13.6, CTD-2017C7.3, RP11-295P22.4, AC006116.13, RP11-214K3.5, CTD-2370N5.3, SDCBPP1, CLC, UTS2, ACOD1, DDI1, GAPT, RP11-893G17.4, NDUFB4P10, P2RY8, KRTAP8-1,
AC011742.3, RP11-697H9.5, KLRB1, RP11-163O19.16, RP11-116B19.2, RP11-571F15.2, MBOAT4, RP11-62J1.3, WIPF1, SHLD2P2, TRBJ2-7, H2AZP6, P2RY10, TRBV29OR9-2, OR1J1, AC024937.2, TRGV9, CASKP1, GAPDHP21, KIR2DL4, TRBV5-4, GZMB, AC103563.2, ACTN4P2, GNLY,
PTPRC, SFR1P1, LIPN, IGHV3-76, RPL31P56, IGKV3D-7, YPEL5P2, TRAV12-3, LRRC10B, LLNLR-271C9.1, RP11-720N19.1, MYB, IL7R, DPEP3, TRAJ2, RP11-60E8.2, RP11-640N20.5, KLHL10, IL2RG, AC128677.3, FCMR, TRGVB, RP11-286H14.1, KCNA3, MTND4P1,
RP11-813P10.1, OR51V1, ZNF519P4, STAT4, TRAJ18, TREML5P, RP11-176H8.3, RP11-249L21.2, PRG2, RP11-224O19.4, IL2RA, MXD1, RP11-667K14.8, PDE4B, SUMO4, SINHCAFP1, TRDJ3, OR5B21, TRBV6-5, ZNF863P, YWHAQP6, TMIGD2, GPR171, RP5-1042K10.12, OR51R1P,
ITGAL, LSM3P2, CYCSP11, MARK2P12, KLF3P1, RP11-390F4.2, TRAJ11, SATB1, TIMM9P1, TRAT1, CD53, GPHB5, STX8P1, TRBV10-1, AC069542.1, SAMD3, RP11-173E2.1, CHADL, RP11-792A8.3, CTD-2302E22.5, SELPLG, TRAJ16, DCAF4L2, RP11-212F11.1, BNIP3P13,
MTND5P17, IL2RB, CD96, CCR7, HSPE1P28, CREM, SLC4A10, TSPAN16, PDSS1P1, TRAV9-2, PIK3R5, CDC42SE2, ASS1P12, DDX11L16, RP11-392A14.9, TMEM71, GPR68, CMA1, AC003989.3, TRAJ21, ATP5MFP6, ANKRD60, AQP9, CBL, C1GALT1P3,
SLA, WFDC13, FYN, AC092580.2, TRBV24-1, STX11, NFATC2, LIPF, IGKV1-6, AP000445.2, PRF1, IL18RAP, RP11-170L3.4, TRAV1-2, PLET1, LYST, CTC-287O8.1, GPR141, XXBAC-B476C20.11, LCP2, TCF7, TRAJ35, C9orf153, RPS21P1, SLA2,
IGHV3-63, CPA3, JAML, RAD52, IGKV1-17, RP11-263K4.1, LCP1, GRAP2, AC092601.1, RP11-83M16.1, RP11-71C5.2, RPS7P7, CD300LF, SNX20, ATP5PBP4, RP11-82K18.2, ATP6V1G1P6, MTND2P7, MRPL53P1, CDKN1B, PHACTR1, RP11-812I20.2, SIN3A, TRBV20-1, IGKV2D-26,
CTD-2010I16.1, RP11-106J23.1, RP11-616K22.1, DTHD1, TRAV4, SELL, KLKP1, SDS, QRSL1P3, CASP3P1, POM121L2, AC009965.1, ELMO2, RP11-62H7.2, BNIP3P31, LRRC37A15P, GS1-124K5.7, RP11-403D15.1, OR6D1P, MTCO1P11, MTND2P30, RP11-747H12.1, ALOX5AP, NLRC4, POLHP1
